# PX

Organism: Homo sapiens
Source: Enrichr library Pfam InterPro Domains
Set type: genes whose proteins contain a domain or belong to a family
Resource: ftp://ftp.ebi.ac.uk/pub/databases/interpro/

Genes (41):
- HS1BP3 (HCLS1 binding protein 3)
- IPR001683
- KIF16B (kinesin family member 16B)
- NCF1 (neutrophil cytosolic factor 1)
- NCF4 (neutrophil cytosolic factor 4)
- NISCH (nischarin)
- PIK3C2A (phosphatidylinositol-4-phosphate 3-kinase catalytic subunit type 2 alpha)
- PIK3C2B (phosphatidylinositol-4-phosphate 3-kinase catalytic subunit type 2 beta)
- PIK3C2G (phosphatidylinositol-4-phosphate 3-kinase catalytic subunit type 2 gamma)
- PLD1 (phospholipase D1)
- PLD2 (phospholipase D2)
- PXK (PX domain containing serine/threonine kinase like)
- RPS6KC1 (ribosomal protein S6 kinase C1)
- SGK3 (serum/glucocorticoid regulated kinase family member 3)
- SNX1 (sorting nexin 1)
- SNX10 (sorting nexin 10)
- SNX11 (sorting nexin 11)
- SNX12 (sorting nexin 12)
- SNX13 (sorting nexin 13)
- SNX15 (sorting nexin 15)
- SNX16 (sorting nexin 16)
- SNX17 (sorting nexin 17)
- SNX19 (sorting nexin 19)
- SNX2 (sorting nexin 2)
- SNX20 (sorting nexin 20)
- SNX21 (sorting nexin family member 21)
- SNX22 (sorting nexin 22)
- SNX24 (sorting nexin 24)
- SNX27 (sorting nexin 27)
- SNX29 (sorting nexin 29)
- SNX3 (sorting nexin 3)
- SNX30 (sorting nexin family member 30)
- SNX31 (sorting nexin 31)
- SNX32 (sorting nexin 32)
- SNX33 (sorting nexin 33)
- SNX4 (sorting nexin 4)
- SNX5 (sorting nexin 5)
- SNX6 (sorting nexin 6)
- SNX7 (sorting nexin 7)
- SNX8 (sorting nexin 8)
- SNX9 (sorting nexin 9)
